hsa-miR-3618
Homo sapiens, Enrichr library TargetScan microRNA 2017

Set type: predicted targets of a microRNA
Resource: http://www.targetscan.org/

Genes (1708):
ABCA10, FAXC, PATZ1, FAM161B, PLD5, IHO1, MAPK1IP1L, TMEM222, PAX7, CPS1, PRAME, CBX5, CADM1, MPZL1, CCDC169-SOHLH2, CYS1, WDR89, ADGRL4, RNF152, HPS5, ERLEC1, GOLGA6C, TLE6, CARINH, GGNBP2,
GAD2, TRIM42, PDS5A, MAP3K2, ARHGAP5, RGS5, DUSP8, EFNA3, KCNA1, MAP3K13, BTN3A1, ARGFX, OLIG2, ENKUR, MRPL19, PSORS1C2, PDS5B, TMEM132B, SEPTIN6, LRP2, DSCC1, SOBP, SEC22B, LIMA1, ITGB3,
TMEM50A, GGACT, PALM2AKAP2, CAPN14, ZNF844, CSNK1G1, THAP2, ST6GALNAC3, COMMD5, ZFP62, GUCY2C, INSYN2A, DCC, RMI2, PTBP2, SYT1, ATAD2B, SEC22C, GRIN2A, NDST3, FOXK1, BTF3L4, SH3PXD2A, FAM114A2, POU3F2,
EIF4B, NFYB, HTT, TMPO, KLHL25, PLP1, SNX18, ASB1, UBE2V1, RBM33, PDE11A, SKP1, CC2D1B, DYM, UQCRB, TPD52L3, ZNF557, VTI1A, ILF3, ZC3HAV1, CHST6, SPOCK2, FZD3, TCEANC, PSD3,
BOD1, ZNF580, SNX6, BSDC1, GSR, DCP2, MIB1, B3GALNT1, ERI1, RPA1, RAD51B, LGALSL, GOT2, RBMS1, ZNF84, FST, GEN1, UQCR11, CUL4A, RNF145, COL19A1, ZIC1, HDAC4, GBP5, ATF7IP2,
DDX31, NDUFB2, MAGOHB, MEIS1, ZKSCAN3, ERCC4, DLGAP2, C1QTNF9, RNF150, HERC2, ZFP90, OLIG1, PLA2G4D, MYCL, KAT2B, FFAR3, TPRG1L, POU2AF1, MYPN, ATP5IF1, MPPED2, PRTG, RAB3GAP2, SIK1, PRDM2,
ALG10, RAB37, KREMEN1, ITPR2, SPOCK3, WASL, NYAP2, TET2, KCNJ6, ZNF134, S100B, KY, PDP2, PHTF2, CADM2, FBXW7, HTR5A, DHX15, FCSK, STK38L, IFIT5, TOX4, PCDHGA1, CHD2, NDFIP1,
SSTR5, CFTR, NMD3, ELOVL2, TRPM7, MEX3A, EFNA4, DDX18, SLC16A9, KIAA1328, PAPPA, EGR2, SHISAL1, TAF8, DCP1A, BCCIP, HEXIM1, ZNF850, PLEKHH1, OTUD3, PTPRM, SLC39A9, NXPE3, UBE3A, NR1H2,
FGFR3, EPM2AIP1, ZDHHC3, SBK1, PACS2, ALG13, PCSK5, CNOT6, CDK19, KHNYN, TRAM1, VPS8, ZNF25, FKRP, APOOL, TRA2B, PRMT2, PLA2G12A, MUC15, POC1B-GALNT4, PDPN, FAT3, GNAI1, TENM4, PCMTD2,
THRB, TREM1, PCDH19, IL6ST, GBP3, KPNA1, SESN1, SF3B3, CUL3, AFF3, MYB, CDC42SE2, AQP2, PCDHGA4, PCDHGB5, SLC39A8, CREB3L2, DKK1, ANKRD49, SYT7, RBM19, PCYOX1, SEMA3D, CLCC1, ERC1,
ATP6V1C1, NCBP3, MCTP2, NCKAP5, IPCEF1, B4GALT6, TLL2, ZNF805, GRSF1, JMY, SP8, MRPL17, CYP2B6, PDC, MYLK4, FBXW2, ZNF326, SHC3, NELL2, ANAPC2, ZNF219, MECP2, BAG1, ARF3, KATNAL1,
PPEF2, SYNPO2, ADARB2, ARL8B, DBT, ABCC6, GLT6D1, ATP8A1, MITF, LONRF2, ASB15, RAB11A, PHF24, PRPSAP2, INSIG2, PIBF1, GOLGA6L9, TMEM215, SMAD9, FGF2, CNST, ZBTB47, FHL1, LRP5L, CDK1,
METTL2B, USP46, ALDH3B1, GATAD1, DEFB125, DEK, HIPK3, LYPD6, ZPBP2, GALNT4, CCDC122, PLEKHB1, ALDH5A1, DR1, GTPBP4, PKDREJ, KLF10, FAM135B, RAP2B, CDC27, STIL, EOLA1, GSK3B, HOATZ, GNB4,
SPCS3, CDK17, SLFN13, NDFIP2, RANBP3, HS2ST1, RSU1, ARSB, CDON, LIF, SVOP, MAT2B, BCAT1, PLAA, LRRC4, IPPK, LYRM2, RBM14, GPA33, PFKFB2, EIF2S2, GRM6, CPEB3, EVC, TBC1D24,
GABBR2, BEND3, PEDS1-UBE2V1, GPR82, FN3KRP, EGF, FEM1A, SLC9A2, VAMP4, VEGFA, KIF5C, RASAL2, PTCHD4, NKPD1, MPI, ZNF264, NAP1L4, RFX3, OCRL, NABP1, TIPRL, PSEN1, KCNJ9, KIAA1755, CEP126,
KRR1, PALS1, RRM2, N4BP2, SMARCA5, FUT9, ZNF519, HAUS6, GLRA3, PBRM1, TP73, FBXO22, PCDHGC5, SOCS4, SMAD1, PHC3, ZSCAN23, DNTTIP2, ANK1, VANGL1, MFAP3, ZBED11, SEMA6D, CABLES1, NKX2-3,
SLC2A4RG, RBMXL1, FZD4, CDK6, FBXO9, DPY19L2, MARCHF9, CLDN22, MRPS18B, SERTM1, SEMA4D, TTLL4, HOXB9, BBS5, ACVR1, RNF216, FOXE3, DCLK1, DNAL1, PRKACB, SLC31A1, XBP1, AKT3, FAM219A, GOLGA2,
PDE6A, WTAP, HMGA2, TWF1, LINC03040, PARVA, ADAM2, CHRNA5, SLIT1, P3H1, TMX1, CMTR1, DRAM1, PM20D2, NOSTRIN, TSFM, FZD6, ZNF155, GPM6A, LRRC59, GAS7, DIXDC1, PAIP2B, RSRC1, CHMP2B,
ACACA, ZRANB2, TET1, PKLR, NFAM1, WNK1, JOSD1, PCDHGC4, CENPF, PPA2, KRTAP4-7, KCNN3, YLPM1, MYOF, XKR6, TOP3A, ZFP14, LPCAT2, ZDHHC17, PCYT2, CPT1A, HBS1L, TRMT9B, MTUS1, FBXL17,
BCL2L15, RCOR3, CTSB, LANCL3, BTN3A3, SART3, PRRC2B, CARM1, VCPIP1, LEPR, HYCC2, SH3BGRL2, USP31, AGFG1, CCNG1, YPEL2, MSC, SBNO1, PCDHGB6, MRPL44, COL4A4, LRRN3, LMO4, ZNF250, ELAVL1,
F11R, MAPRE2, ANK3, ZNF395, ERAS, PCDHGB2, SLC37A2, DUSP5, KCNQ3, SPIN1, NLGN1, SPIN3, GOLGA8A, BACH2, PRLR, AMFR, HDC, ERLIN2, CCDC51, PRKAA1, ZNF521, VAT1L, CALU, KLHL36, SOX4,
ZNF678, MOCS2, RPS6KB1, SLC17A4, ENOX2, PGAP1, DPP9, PAX6, GCSAM, MTERF2, TM2D2, EZH1, RAPH1, MMP3, BRD9, ZNF197, BNIP5, CYB5D1, GAB3, OR7A5, DNAJB9, ALKBH1, MXD3, NLGN2, AAK1,
SANBR, EAF1, NHLH2, TMEM255A, KIAA0753, OSBPL8, MANBAL, CBLB, CYP1B1, CYCS, C1orf174, IL17A, CATSPERT, NCKIPSD, EDEM1, ARFGAP2, EGLN1, MCM9, B4GALT3, KRT74, SLC5A9, SLC1A2, SPIN2B, KLHL3, CUL5,
PYM1, OSBPL2, STRN, KLHDC10, PCDHGA2, SLC5A3, APOL4, SRPK2, PRKCA, SLC25A21, PRP4K, TRAM2, ZFHX4, RIMS1, STMN2, ASCL1, PSAT1, PROSER1, SLC6A3, ZNF81, ZNF333, CBLN4, MAFF, GOLGA6L10, HNRNPUL2,
ALDH3B2, MAP1B, IL17RD, SKI, C18orf32, IKBIP, NUTM2G, KANK2, ACVR2B, SNAP91, BMPR2, GATAD2B, TBCEL, PPM1E, TFDP2, NDC1, FSTL5, WDR7, NPHP3, ZNF775, SPRYD3, PDZD4, PGAM4, PLEKHA7, TRDMT1,
PUM1, CRISPLD2, ALG10B, IKZF4, USB1, PHLDA1, GDE1, INSIG1, MIEF1, TENM1, TTK, TMEM168, PTPN12, SLC19A2, DESI1, PAFAH1B2, PCDHGA3, RAB3B, FIGNL2, ACAP2, NFIB, IRS2, NSD2, ST8SIA3, BIN3,
IDE, ZFP91, BCL7B, CCL28, RPL15, TRAPPC10, NUDT10, CACNA1E, SETD5, TCF19, STYX, REPS2, HCFC2, ARHGEF7, TKTL2, RNGTT, SCOC, PCGF5, PLCB1, CFAP91, NPTXR, RTKN2, RERE, SUCO, KLHDC7B,
DFFA, GABRG1, NEK7, SLC15A2, VPS26C, PPARGC1B, ID2, NEO1, UBR1, RNF44, ACP1, AFDN, CELF3, FAM167A, GDA, SRP14, POLA1, EFNA5, KMT2C, BID, PTAR1, CD5L, TSPAN3, RORA, TIMM17A,
BBS7, TYW5, DLG5, PRKAG2, SCUBE2, HDHD2, MID1IP1, KLHL42, NPR1, DDHD2, PCDHGA12, ICAM1, APOL6, FOXA1, NLN, PRSS23, PDF, EXOC5, LUZP1, TENT4B, RUNX1T1, PEX26, PDPK1, DIP2B, C17orf75,
IL17RA, MCC, HOXA4, SYNPO, ICOSLG, NAA38, FCGR2B, RIT1, PSPC1, SPATA6, LDLRAD3, SSTR2, TRAF1, SNTB2, ZMYND12, H2AZ2, METAP2, PBXIP1, SDE2, PCDHGA10, HAPSTR1, ARRB1, PTPN11, CRH, MEX3C,
ARHGAP28, CHDH, FGL1, TMEM86A, SOWAHA, NDST1, ZNF248, ACADM, SMDT1, FLOT2, SYT2, RAB4A, TMEM191C, BLOC1S5, ARID1A, VAMP1, NGRN, XPO4, SLC35F1, UBE2F, SHC1, PDK3, GNE, MRTO4, KCTD12,
YIPF5, RNF111, RFX7, ATP4B, PIK3C2A, ZSCAN20, TNS1, PLOD2, ADCYAP1, TYW3, MBTPS2, RAB40C, WDR20, ANKRD13A, TRIM14, ZNF660, MAP1LC3B, PAQR3, ATRN, ITPRIPL2, ANAPC15, SAXO6, ARL15, MAPT, TEDC2,
NETO1, ASXL1, TXLNB, CALHM2, INSR, TRIM33, MEAK7, OXR1, LRRC58, HPSE2, SERINC1, PLEKHA8, CD59, RAB34, TM4SF18, CD36, TSPAN14, FRMPD4, MPP3, CXCL9, ADCK5, DIPK2B, FOS, CUL4B, POTEM,
PCDHGB1, CNEP1R1, FAM204A, ABHD15, CBL, RBFA, TOR1AIP2, HAUS3, MPP7, STXBP4, WDHD1, MASP1, ADAM19, RAD23B, TMEM41B, ADGRE5, MMP8, STXBP5, SOX11, OR2W5, SCN3B, SLC9A6, IL33R, SLCO3A1, ZNF514,
GJB6, SLC25A30, ATOSA, PCDHGB7, SYNJ2BP, ADRA1D, SEPTIN8, ZBTB14, BRMS1L, SHANK2, ZNF69, VCF1, SHC4, EFCAB14, ZNF268, LRRC27, TUBB1, MAGI3, LDB3, GLG1, NUTM2D, CFAP299, GPR83, BTBD17, EFR3B,
AKAP19, SPEN, ASCC3, SPRR3, DCAF4L1, ABL2, SMU1, HNRNPU, PCDHGB4, TMEM132E-DT, PICALM, NUDT6, SRGAP1, LPIN2, RAB11FIP4, RNMT, RFPL4B, STX11, ABHD2, ATP2A2, CCNF, ANKRD17, HNRNPA2B1, MBNL1, DOCK4,
ATXN7, F11, EIF1B, MEFV, DIP2C, KCTD15, TRIM13, ST6GAL2, SP100, SEC14L2, FXN, CHN2, LSM14A, GTF2H5, ZMIZ1, FREM1, RTN1, TNFRSF25, KIAA1549, PPM1H, LIN7C, CLEC2B, GOSR1, PI4K2A, SLC23A1,
THSD1, PRKAR2B, GABARAPL1, TMEM106B, CDCA7L, CCDC50, ODF2, IL33, GCM1, GOLGA8B, HSPB6, PDIA3, F5, ARL2BP, PURB, BNC2, TMEM154, PPP2R5C, GBP1, ZNF41, MTCL1, SYNCRIP, CABP4, MRPL48, ZYG11B,
L3MBTL4, YAF2, ATP2B3, ASPNAT, FPGT-TNNI3K, NFATC2IP, CTSC, CYLD, SHB, ANKRD6, SGK1, LPP, C6, CELF6, CLEC5A, GPATCH4, SP4, KRABD1, ZBTB43, GABRB3, MEPE, YTHDF3, NME7, DNMT3B, TEAD1,
MBP, TENT2, PRPF4, MICAL3, DSC2, FBXO36, DOK6, ZNF217, CDCA8, SH2B3, URGCP, SNX29, HEATR5A, SLC35F2, MEGF9, SNX10, NCOA2, ATP7A, EBF3, KRTAP4-9, ADAMTS9, CYP4F3, UBXN7, EIF5AL1, MTMR10,
SEPTIN3, KTN1, CLIC4, ZNF322, TXNRD3, MAN2A2, FLRT2, NFKBIZ, OTULIN, SPAST, VANGL2, DYNLT5, MFHAS1, RETREG1, GPR12, SPATA31D3, EHD3, PLA1A, GATAD2A, ZBTB4, HLA-DPB1, TP53INP1, CYRIB, IL36RN, PGAP2,
TMEM150C, DIO2, KANSL1, NEUROG1, RNF212, SLC26A2, RANBP9, NOC2L, TPBG, ZNF182, ARID4A, HINT3, DTL, RNF2, ARF6, NEMP2, STX1B, ZNF566, AMELY, HIPK2, BMP8B, MYEOV, SIM2, SPATA21, CPLX4,
PPP1R9A, LINGO3, CACNA1I, SUCLG1, CCN3, COX15, ZBTB1, SLC35B2, NR3C1, ZDHHC11, DDX52, MKRN1, PI4K2B, ZNF529, EREG, UBE2E1, GABRA1, ADAMTSL3, PTGFR, WDR72, REM1, FDX1, GADL1, ZNF605, CHST10,
CMTM4, ATXN10, RRP1, RND3, ISLR, NSL1, PCDHGA9, MLF2, PPP2CA, PDE6B, LIMS1, SYNRG, ZEB2, MIGA1, SERF2, FAM120AOS, MYOC, RAB3D, KCNK10, GCOM1, DELE1, LRRN1, KRTAP10-7, MTMR9, CEP63,
FANCD2, DAND5, AKR1B15, PGR, NANOS1, TMEM192, AEBP2, ITIH3, ETV6, RMND5B, FRMD4A, SLC22A15, TAFA5, TCEAL7, LSAMP, RBM24, CERK, PCDHB16, GLS, JKAMP, GAPT, SLA, ZNF480, THAP12, PCDHGA7,
VGLL4, ST8SIA1, TRIM2, MLLT10, AP5S1, CCDC125, PIP4K2A, ELOVL6, AK7, UST, MDM4, CDIP1, PURA, RBM47, TSPYL4, USP40, STK24, SLC35A2, MYO1D, HDAC2, PCDHGA11, TAL1, GPHN, BLOC1S6, RIMKLA,
MBD2, ESR1, PCSK2, CSPP1, SPTBN1, PRKCI, MYO10, MGARP, SASH1, TRIM36, MSL3, TMEM202, KIFBP, CEP104, PCDHGA5, ARHGAP26, LIMCH1, FAM124A, KIT, HDX, CD84, ZNF627, SLAMF8, KBTBD6, GABARAP,
ZNF257, SRPRA, CARD8, MRM1, SPARC, IRF2BP2, SLC13A1, KAZN, PLXDC1, SLC25A4, SMAD3, DNALI1, DUS4L, NFIA, SEMA5A, KPNA6, SV2A, SPTLC2, BLOC1S4, TFEC, STEAP4, ARL5B, F9, IVNS1ABP, CLASP1,
EMP2, DIS3, KIAA0825, GRIA4, ARSJ, PLEKHG2, NOL3, DDX42, ZNF527, SEPSECS, BAIAP2, SYTL4, TSHZ2, ZNF765, ZNF431, HAND2, GIMAP8, PRKAB2, POU2F1, ZNF780B, GFER, FYTTD1, LCOR, PTPN14, ZNF737,
TNNI3K, MTX3, EPB41L1, PUS7L, CCDC6, MYOZ3, ANKS6, PSTPIP2, LANCL1, GRIK3, STK11IP, RSPO3, PDGFC, PRKAR2A, MPHOSPH8, BTC, PRUNE2, SRSF1, ZNF516, UBE2QL1, ELAPOR1, MED9, CLCN5, ANGEL2, MYO6,
SNX27, PCDHGC3, FMO3, SLITRK6, FSTL3, AMER1, LCMT2, POP5, PUM2, SEC14L1, FUT2, CASP2, MXI1, LGALS12, GPR26, EMC8, HSBP1, GPR137B, TBC1D25, RAB7A, NOL6, MXRA7, ZNF721, IRGQ, SHPK,
HEMGN, TMEM94, KCNJ14, PLPP3, RIMOC1, SCEL, PDZD9, H2BC18, LRRC15, NCKAP1, USH1G, CELF5, BTG1, TBC1D22A, TPM4, PLEKHM3, KCNMA1, ATRAID, SLC25A12, CLIC5, SSR1, VAX1, KCNJ15, TMOD2, KLHL8,
LINC02897, PAXBP1, BCLAF1, KCNB1, ASH1L, INPP5F, DEFB118, NEBL, LHX1, MAN1A2, LYPLAL1, FAM78A, ARFGAP3, DGKB, WDR31, ENAM, KIF16B, FOXA2, FAM120A, RAE1, GAB1, TFCP2L1, SLC39A10, GPR156, OPHN1,
ESYT2, ISY1, YRDC, XIAP, MED20, TMX3, POU3F1, CCDC69, UTP23, DENR, OXSR1, FN1, NIPSNAP2, RNASEH2C, HPGD, ATPSCKMT, SPHKAP, TIPE1, ASB4, PCMTD1, DCAF13, DSTYK, SIL1, ZNF324, SSH2,
CRAMP1, NAPG, EHF, XRN1, C22orf39, CDS1, ZNF701, FZD5, SF3A1, ARFGEF2, ANTXR2, N4BP2L1, NR5A2, KCNC2, POU4F2, ABLIM1, MARCHF1, REG4, SELENOT, ALG9, ZFYVE16, GGA2, GJA1, UNC13B, TMEM184C,
ERG, KLHL9, ZNF280B, ENTPD1, FANCC, PLVAP, DOCK9, LRATD2, ACTBL2, PLEKHB2, PDXK, RABGAP1, TUFT1, ZNF714, PELI2, SLC35B4, DDIT3, IRF4, COG5, SPRTN, CCNG2, PROSER2, BLTP1, ZCCHC24, DDHD1,
DPP6, SPOP, MINAR1, FAM107B, DVL2, PIK3R3, PABPC3, KIF21A, LRRC8A, CNKSR3, MLLT1, TLE4, CLDN6, NAV2, MLPH, PARD3B, G0S2, LOX, RNF138, PEAK1, TMED7, FREM2, C11orf58, FBRSL1, SLITRK4,
PAK2, SH3PXD2B, KLHL27, KLK3, LILRB4, UBAC1, KRTAP4-8, IL2RB, GIT2, PI15, DNAJC24, NEDD4, RHAG, CNR1, CENPC, SLA2, EXOC2, CBFA2T2, ORMDL3, ARHGAP17, APBB2, KCNAB2, RPL37, CTBP2, GEMIN8,
NRAS, DKK2, AAGAB, DNER, CFAP44, CACUL1, SLC16A1, TRIM37, PTGER3, MGA, TBX2, IL16, SFTPB, HS6ST2, ALG2, SEC61A2, LGSN, MAP2K1, GIMAP1, SPEF2, CDC42EP3, UBE4A, ABHD13, ZNF460, DCUN1D5,
MYO5B, AQP1, LRRC2, MED12L, C10orf67, NOVA1, MREG, WDR82, ZC3H6, PCDHGA6, LMBR1, ANKH, KCNJ2, SHTN1, C11orf87, OPN5, FBXL20, PRDM10, MYH10, C10orf55, TMEM135, KIF1B, MIER3, ZPLD1, DCX,
FAM234B, LIN28B, NSD1, HTR7, CD300E, SIRT1, FHDC1, ZNF215, STEAP3, MSR1, CD96, SMYD1, ARHGAP29, ZNF114, PGAM1, RPL36A, BTNL8, MIMS1, MAPK4, RBM27, LHCGR, GPRIN3, VCAN, ATOH8, MAP4,
TMEM121B, CD69, AFF4, AP3B1, OPN3, KSR2, MAGEA8, AFG2A, HYAL4, LEPROTL1, HOXB13, ZNF555, SLC16A12, KCNJ5-AS1, TUT7, DENND10, EMC6, TCF3, SCN9A, CACNG8, MSRB3, FRMD3, SESTD1, TSLP, FAM199X,
PCDHGA8, FKBP1A, PTGR2, BTBD3, CTAGE1, KRT20, STX6, IGF1R, STMP1, GCNA, LARP6, MATR3, METTL16, PHLPP2, SEPTIN11, AP3D1, TBC1D4, HDAC3, KLHL18, APH1B, SLC17A8, NADK2, ZNF24, COL12A1, SLC25A32,
WDFY3, SOHLH2, H6PD, SAP18, ENPEP, ZKSCAN2, MTNAP1, PCDHGB3, DDX6, GABPAP1, CDS2, NIN, NFASC, TRIM25, IL22RA1, VSTM4, CNOT4, WNK3, NDUFAF3, MGAT4A, EARS2, SPIN2A, AFF2, PRR3, POGK,
TTC22, SUFU, TBX1, ADRA2B, EED, ALPK3, IQCE, PTGDR2, PDCD7, PAX5, ZNRF2, TAB3, USP13, NCAN, SHISA9, KRTAP4-11, TIPE3, DHX9, RPRD2, OSGEPL1, C1orf216, ITSN1, ZNF551, TSPAN6, MBIP,
CCNT2, CRHR2, SLC35E1, PGM2L1, HDAC9, CHORDC1, RGL4, NT5DC3, ARHGEF38, TCF4, DTWD2, THSD7B, SORL1, CAB39L, ALDH7A1, ZNF655, PFDN1, UFM1, EIF5, EDEM3, ZNF444, DENND2D, YOD1, ATXN7L3B, AHI1,
PPAT, RAB3IP, CECR2, TIAL1, HNRNPLL, AZI2, RSPO1, THNSL1, GDAP2, SCML2, RNF13, TAFA2, PAN3, PTGFRN, LRAT, PWWP2A, TMEM191B, HOOK3, PREPL, CCDC102B, BTN2A1, CX3CR1, FAM217B, EPN3, CHL1,
ZNF365, CMPK1, CNTLN, CLVS1, IKZF1, ZNF704, CYTIP, RAB22A, JRK, PKNOX1, ZNF778, CDR2, COMMD3, ADCY1, SMCR8, GAPDH, SH2D4B, BMS1, VAMP3, GOLT1B, SZT2, KLHL28, MON2, SLC35A1, COG8,
C2CD2, PIEZO2, FZD2, RPS6KA6, FBXO31, SCG3, DHX33, SUSD5
